# ZNF260 (zinc finger protein 260)

Organism: Homo sapiens
Source: DoRothEA, low-confidence levels D and E
Confidence scale: A (highest, curated) to E (lowest, predicted from motifs or co-expression)

Confidence E, positive mode of regulation (734):
MTRNR2L7, POLN, CEP135, TSPAN33, ZNF561, LCE1C, SMAD6, ZNF566, ARFIP1, ARMC10, SREBF2, PLSCR5, ZNF443, ZNF420, RPAP2, PALM2AKAP2, ZNF24, CAPZA2, TEX13B, ZNF283, KRT86, CDK19, CPNE1, PGGT1B, HEMGN,
ATG12, GALC, RAB33B, CASP5, NUDCD1, RFX3, ZNF148, CNTRL, CASP8AP2, RTN1, OBI1, ZNF585B, TSLIG2, SOS1, PGAM1, ZNF626, CSNK1G3, SMARCA1, LAMP2, ADAM18, FNTA, SOSTDC1, ACVR1B, GTPBP10, BUB3,
TCEAL8, APLP2, ZNF525, TMOD3, TUBG2, PRPSAP2, SLC30A6, COQ8B, RPS27L, SPTBN1, ZNF594, HUS1B, CALHM5, SNRNP27, ZNF555, TMEM183A, ZNF766, LIN7C, NUDCD3, PFDN4, PCDHA2, PML, CCDC81, PLEKHH1, ZNF845,
ESCO1, DNAJC13, FRYL, SETDB2, RBM18, PAK3, UBA7, RBM48, ZSCAN18, PPHLN1, MTHFD2L, SPG7, FAM81B, NCOA1, C9orf78, ZNF550, GPRASP2, ANKRD46, ZNF17, PLCZ1, ZFAND4, EGR4, POGLUT2, ZNF268, FUT5,
C10orf88, CLCA4, SMIM8, ARHGEF28, SLC25A36, ZNF681, EIF2AK2, ETFB, DEFB132, CNOT4, ZNF286A, LIPM, EPS15, GPBP1L1, AP5M1, H1-8, SPOCD1, ZNF439, ZNF37A, IL23R, ZNF510, SLC39A10, KLHL9, ALG10B, PHF11,
COX11, TUBA8, UPF3B, VPS53, COL4A5, DEFA5, PSIP1, USP28, IL22RA2, SCRG1, NAPG, STATH, LAIR2, YKT6, HLA-DOB, TIMM23B, YIPF4, PAPOLG, BROX, TRIQK, ZSCAN4, SERPINB13, PDE7B, FAT3, ERGIC2,
CEP164, ETNK1, RBM41, IL6ST, KMT5B, CRB1, NMBR, ASB7, WEE2, DBR1, MTAP, ZNF484, ZNF721, DHX40, SLC4A5, DNAJC21, ZNF461, PPIAL4C, UBXN2B, FAM24A, UNC45A, ZNF329, CCDC14, ZNF322, BAG4,
ZNF570, GOPC, ABI2, MORC3, FBXO39, QSER1, PTCHD3, CSAD, NLRP8, LATS2, ARL14EP, PDIA5, CCDC125, SUCO, CASR, CAAP1, FGFR1OP2, COMMD1, DDR1, MYNN, SUN3, DHTKD1, NAPB, DCUN1D1, ZNF14,
NOL8, RNF13, ZNF816, P2RX3, HAUS6, SEPTIN10, STAM2, ZNF585A, NOS1, FKTN, LRRK2, SMC6, C9orf57, PCNX4, SLC35A5, GALNT11, PRR30, SCAF11, CCDC124, HPD, ZBED8L, OR52E6, PPME1, PURB, IFNA2,
CCDC70, BIRC2, SUPT20H, IFT122, MINPP1, HTR3D, ZNF354A, IL36RN, CEPT1, SYNE1, PHGDH, ZNF12, TAPT1, CEP97, KCTD10, LGALS14, ZFP90, NELL1, COPS9, ANKS4B, ZNF678, ZNF227, RABL6, BTN3A2, ZCCHC9,
CNNM1, ZNF84, OR7A10, MLH1, THAP5, SLAMF6, KLHL3, ADGRE2, MINDY2, COPS5, ZNF569, PLEKHA1, CEP162, LYRM7, TEFM, WDR89, ZNF638, NSUN3, CNIH1, BEND2, MOSMO, SERAC1, TMEM263, SRGAP3, KLHL28,
CLDN34, SNAPC3, SFXN5, TRPM7, ZNF470, DYTN, C5orf24, SRD5A3, VCL, TMPO, ACSL1, ZMYM6, LRRC37A, CLEC2B, GUCY2C, TIMCC, ANKS6, USP30, FPGT, KLHDC1, LRRC37A3, TGDS, CGGBP1, UBA3, HEATR5A,
ZSCAN16, BHMT2, YME1L1, MEF2A, MTERF1, LYG1, SLC30A4, RAB23, TEX10, CC2D2B, YIPF7, PIK3AP1, ORC4, ART3, GFM2, ADGRG4, GPR171, MITD1, CCNH, NAPEPLD, KIN, ZNF225, SORBS2, MED17, MRPS23,
ZNF780A, POLR2C, SYNJ2BP, ZNF317, LRIF1, SMIM15, ARMCX3, CRBN, CAND1, KLRF1, DCAF17, NSD3, ANKRD49, ZNF772, PPIAL4G, BIVM, KALRN, CCNB1IP1, SAA4, ZNF624, RPE, DACT2, MRPL27, VHL, SEC22A,
HAO2, TMEM170A, CD4, SLCO1B7, LRRC8A, SERPINB6, TRMT13, GATC, EVI2B, PCCB, ZNF616, CHML, RCHY1, SLC3A1, CIBAR1, DEFB127, PHF6, RAB3GAP1, LCE3E, N4BP3, ZMYM5, PWWP2A, ADH4, ICE2, LCOR,
SPDYA, CLEC4M, CETN3, PIGG, MRAS, DEFB116, ZNF607, PRODH2, ZNF254, OR5K1, WDR90, RP1, MAT2B, ZFYVE16, ZNF417, RIMOC1, CYP4X1, ADD3, TMEM68, SSX4B, ADIPOR1, DCP2, MAP3K21, RNF2, PRKCI,
RAB11FIP5, BBX, SENP8, GIN1, MIA2, SYNGAP1, DSP, NBAS, ZBTB33, MSTO1, SERPINA11, SERPINA3, ZNF644, LATS1, PEX2, ZNF615, C21orf91, AK9, CDC40, LYPLAL1, ZNF140, ZNF383, ZNF320, TLR10, ZNF184,
TMEM201, TNNI3K, KAAG1, CHMP3, IHO1, ZNF134, METTL15, OLIG1, CDK13, ZNF264, USP40, CYP2B6, DDX39A, SMARCAD1, ZNF230, SNRNP48, GPALPP1, TLK1, PHKA1, ZNF568, PPIAL4F, RBAK, ZNF181, OR1L6, TNRC6C,
SIKE1, AFTPH, OR5K2, CNOT6, PUM2, RASAL3, H4C11, TMEM260, KRABD5, NUP42, H2AB2, ARHGAP5, LAIR1, SULT4A1, ASXL2, ACTR6, ZNF790, TBC1D22A, BBS10, ZFP14, CST7, FAM13A, PRR3, IARS1, UGT8,
VPS50, SLC4A8, KPNA1, RO60, G2E3, GPBP1, AK3, CD209, TRAPPC6B, CCDC102B, CCDC90B, BBS7, FER, PIBF1, AKAP10, ZNF197, IL40, TNPO1, SCN11A, TMEM191C, PURA, CCAR1, LAMTOR3, OR10G4, BTRC,
ZNF761, ITGAL, MSL2, TMTC3, ZNF28, GPR88, SRP72, MAP3K7CL, ZMYM4, CCDC136, SLC22A15, OR2Z1, TSBP1, ZNF506, TSTD3P, SMAD5, SOCS6, ZNF543, MACROD2, ZBED11, SPECC1L, DNAJC16, TBPL1, DOCK5, DRC7,
WDCP, JRKL, DPEP1, TEKT5, CENPB, LRRC10, ZNF776, TRGC1, PRB4, BLOC1S5, EXOSC3, UTP23, RAD51AP1, SMAD2, NOPCHAP1, ZNF737, TOGARAM1, ZFP1, APOL2, DYRK4, TMPRSS4, DOCK9, ASB12, SPRED1, CFAP69,
GABPA, NCAM2, GHDC, KMT2A, TTPAL, BLZF1, ZNF253, HIVEP3, ZFP82, ZSCAN26, CEP350, FBXO22, SPOPL, ARMCX5, NFATC3, CDC7, LIPT1, SLC25A24, TASOR, AOC1, COIL, ZNF571, CCP110, ARPP21, GSS,
FRMD6, OR2T12, HP, FGA, DNTT, TES, PTS, ZFP30, UBR4, CHL1, BET1, KIAA1586, FAM106A, ADAR, WDR72, PPFIA2, PPP4R3A, TUBGCP4, TMEM163, CNOT7, BMX, C14orf180, FA2H, GTF2H2, GOSR2,
RALA, IQCF1, PDHA2, VPS72, MRPL50, CLEC2A, ZFP62, GXYLT1, SLC8A2, ZNF234, ZBTB26, SPR, AFM, CDC23, CLEC12A, CMTR2, ANXA3, PPT1, C18orf21, LCORL, RIMBP2, TUBD1, NONO, ANKEF1, PRRC2C,
AASDHPPT, ADNP, KCNIP1, WDR5B, THAP9, SCN8A, TADA1, MAP3K15, EFCAB14, FBXW8, SLC33A1, FBXL4, ZHX3, ZAR1L, TIGD2, DAAM1, MAP3K7, FHL1, ZBTB41, ZNF146, SLC13A3, ALPI, OSBPL3, CARD18, CMTM7,
SNX25, ZNF567, DPY19L4, NKAPD1, MTMR10, CCR7, EML5, MYRIP, ZC3H8, SLC5A1, MRFAP1L1, CCNA2, NAT1, CHURC1, PTP4A1, CSPP1, MID1, DNAL1, ATXN7L3B, STEEP1, RIC1, GSAP, C1QTNF9B, OR2G2, TRIP11,
WDR36, TCN1, PICALM, ESD, ZNF92, SPOCK1, TCEANC, ZNF836, CUL5, TMEM123, OR6C75, EFEMP1, ZSCAN9, DENR, FAM153B, FTHL17, IGHMBP2, ZNF91, RANBP6, ZNF112, SPMIP9, ZSCAN12, SLAMF1, ZNF180, B3GLCT,
ZMYM1, PPIAL4A, CREB1, ADAMTS13, B3GAT1, MTX3, ZNF680, RPS6KB1, ZZZ3, IFNAR2, TMEM212, JHY, TBC1D23, CDKN2AIP, ZNF527, APPBP2, OSBPL5, RAPGEF1, ZP2, RBBP9, COBL, CHURC1-FNTB, MAN2A2, UBE2W, COMMD5,
ZNF623, C1QTNF3, UVRAG, ZNF397, THSD1, METTL4, SEC16B, MINAR1, SCAI
